microRNA set: Medulloblastoma
Species: Mus musculus
Database: miEAA, MNDR precursor

microRNAs (124):
- mmu-let-7d
- mmu-let-7e
- mmu-let-7g
- mmu-let-7i
- mmu-mir-101a
- mmu-mir-101b
- mmu-mir-106a
- mmu-mir-106b
- mmu-mir-107
- mmu-mir-10b
- mmu-mir-1198
- mmu-mir-1224
- mmu-mir-125a
- mmu-mir-127
- mmu-mir-130a
- mmu-mir-130b
- mmu-mir-132
- mmu-mir-133b
- mmu-mir-134
- mmu-mir-136
- mmu-mir-139
- mmu-mir-140
- mmu-mir-143
- mmu-mir-144
- mmu-mir-146b
- mmu-mir-148b
- mmu-mir-149
- mmu-mir-150
- mmu-mir-151
- mmu-mir-153
- mmu-mir-154
- mmu-mir-155
- mmu-mir-15b
- mmu-mir-17
- mmu-mir-181c
- mmu-mir-182
- mmu-mir-183
- mmu-mir-185
- mmu-mir-18a
- mmu-mir-18b
- mmu-mir-191
- mmu-mir-192
- mmu-mir-196b
- mmu-mir-19a
- mmu-mir-19b-1
- mmu-mir-204
- mmu-mir-206
- mmu-mir-20a
- mmu-mir-20b
- mmu-mir-212
- mmu-mir-216a
- mmu-mir-216b
- mmu-mir-217
- mmu-mir-22
- mmu-mir-221
- mmu-mir-222
- mmu-mir-23a
- mmu-mir-23b
- mmu-mir-25
- mmu-mir-26b
- mmu-mir-27a
- mmu-mir-29a
- mmu-mir-29c
- mmu-mir-300
- mmu-mir-301a
- mmu-mir-3099
- mmu-mir-30a
- mmu-mir-30b
- mmu-mir-30d
- mmu-mir-30e
- mmu-mir-31
- mmu-mir-32
- mmu-mir-324
- mmu-mir-326
- mmu-mir-328
- mmu-mir-33
- mmu-mir-331
- mmu-mir-335
- mmu-mir-337
- mmu-mir-338
- mmu-mir-340
- mmu-mir-342
- mmu-mir-346
- mmu-mir-34a
- mmu-mir-34b
- mmu-mir-34c
- mmu-mir-361
- mmu-mir-369
- mmu-mir-376b
- mmu-mir-376c
- mmu-mir-377
- mmu-mir-381
- mmu-mir-382
- mmu-mir-384
- mmu-mir-409
- mmu-mir-411
- mmu-mir-423
- mmu-mir-433
- mmu-mir-434
- mmu-mir-448
- mmu-mir-465a
- mmu-mir-466d
- mmu-mir-487b
- mmu-mir-490
- mmu-mir-494
- mmu-mir-495
- mmu-mir-499
- mmu-mir-500
- mmu-mir-503
- mmu-mir-509
- mmu-mir-541
- mmu-mir-543
- mmu-mir-574
- mmu-mir-592
- mmu-mir-652
- mmu-mir-667
- mmu-mir-672
- mmu-mir-760
- mmu-mir-874
- mmu-mir-876
- mmu-mir-92b
- mmu-mir-93
- mmu-mir-96
- mmu-mir-99b
